Phenotype: inviable mononucleate multiseptate vegetative cell
Species: Schizosaccharomyces pombe
Database: PomBase single-locus phenotype annotations
Description: A cell morphology phenotype observed in the vegetative growth phase of the life cycle in which a cell is inviable, and has one nucleus and more than one septum.
Identifier: FYPO:0004657
Synonyms: inviable mononucleate multiseptate cell during vegetative growth; lethal; mononucleate multiseptate vegetative cell; mononucleate multiseptate vegetative cell
Parent terms: is a multiseptate vegetative cell; is a inviable mononucleate vegetative cell

Genes whose perturbation gives this phenotype (2):
- byr4 (two-component GAP Byr4): byr4delta (deletion, microscopy) PMID:8682866
- plo1 (Polo kinase Plo1): plo1+ (wild_type, Overexpression, microscopy) PMID:7744248
